# collagen disease

Organism: Danio rerio
Source: Alliance of Genome Resources disease annotations
Evidence codes: IEA electronic annotation

A connective tissue disease that characterized by connective tissue disease that has material basis in inheritable defects in collagen.

Associated genes (16):
- col4a6 (collagen, type IV, alpha 6): implicated via orthology, IEA based on Col4a1 (Dme)
- col4a1 (collagen, type IV, alpha 1): implicated via orthology, IEA based on Col4a1 (Dme)
- tlr18 (toll-like receptor 18): implicated via orthology, IEA based on Tl (Dme)
- dnm2b (dynamin 2b): implicated via orthology, IEA based on shi (Dme)
- nfkbie (nuclear factor of kappa light polypeptide gene enhancer in B-cells inhibitor, epsilon): implicated via orthology, IEA based on cact (Dme)
- tlr4ba (toll-like receptor 4b, duplicate a): implicated via orthology, IEA based on Tl (Dme)
- col4a2 (collagen, type IV, alpha 2): implicated via orthology, IEA based on Col4a1 (Dme)
- dnm3a (dynamin 3a): implicated via orthology, IEA based on shi (Dme)
- dnm2a (dynamin 2a): implicated via orthology, IEA based on shi (Dme)
- serpinf1 (serpin peptidase inhibitor, clade F (alpha-2 antiplasmin, pigment epithelium derived factor), member 1): marker via orthology, IEA based on SERPINF1 (Hsa)
- nfkbiab (nuclear factor of kappa light polypeptide gene enhancer in B-cells inhibitor, alpha b): implicated via orthology, IEA based on cact (Dme)
- lemd3 (LEM domain containing 3): implicated via orthology, IEA based on LEMD3 (Hsa)
- nfkbib (nuclear factor of kappa light polypeptide gene enhancer in B-cells inhibitor, beta): implicated via orthology, IEA based on cact (Dme)
- tlr1 (toll-like receptor 1): implicated via orthology, IEA based on Tl (Dme)
- dnm1a (dynamin 1a): implicated via orthology, IEA based on shi (Dme)
- dnm1b (dynamin 1b): implicated via orthology, IEA based on shi (Dme)

Further genes annotated to more specific terms (235):
myh9b, si:rp71-1f1.5, il17a/f3, cxcr3.2, col2a1b, lta, thbs2b, hbl1, ccdc134, si:dkey-78a14.4, smad4b, mhc2daa, c1s.1, esr2b, bmp1b, serpinh1a, loxa, ccl35.1, p4hb, rbp4, crp5, ccl35.2, il6, pgfa, esr1,
zgc:123107, ifitm5, tap1, ifng1, flna, c3a.6, serpinh1b, aebp1b, tent5aa, snrnp70, csf1b, serpinf2b, ifng1r, col5a2a, ccl38.6, fkbp10a, crp6, crtap, mhc1zda, zgc:101040, elna, hbl4, znf469, jam3b, c3a.1,
mhc1zca, il23r, fbn1, il10, ccr2, plod1a, tgfb1b, fli1, ngfb, f11r.1, snrpb, hbl2, mbtps2, ano5b, col4a3, smpd3, crhb, tap2a, stat4, sp7, b4galt7, elnb, mhc2dgb, mhc1uma, tlr2,
mhc2dab, jam3a, c3a.3, edn1, bmp1a, arpc2, icam3, tgfbr1a, sparc, si:ch211-226m16.2, ptpn22, selenop, ngfa, si:busm1-194e12.8, crp7, c3a.4, ctssl, col1a1a, ctss2.2, adamts2a, il13, mbl2, tnfa, tmem38b, tent5ab,
il4, vegfaa, mhc2dga, phldb1b, col4a5, mmp9, igfbp3, plod2, ccr6b, ccl20a.4, dcn, aebp1a, fkbp10b, bfb, c1r, atp7b, fosl2, snrpc, thbs2a, gpx3, mesd, mhc1zfa, anxa5a, col1a2, tap2t,
hnrnpl2, col1a1b, cfb, ace, serpine1, kdr, fli1rs, mhc2dbb, hgfa, il13ra1, si:dkey-78a14.5, c3a.2, hmgb1b, slc39a13, adamts2b, smad4a, vwf, hmgb1a, kdelr2a, col5a2b, ctss2.1, apcs, pgfb, grip1, gstm.2,
mpv17, col7a1, tnxba, f11r.2, mhc1zea, c3b.2, lum, ctss1, col2a1a, ccr6a, bdnf, c3b.1, c1s.2, adamts13, cfbl, pecam1b, b3galt6, adipoqb, mhc2d8.45b1, agt, atp7a, pdgfrb, vegfab, ccl38.1, kdelr2b,
crp3, p3h1, esr2a, col4a4, ano5a, ccl20a.3, sec24d, il17a/f1, slc11a2, mhc1uba, cav1, top2a, col5a1, ppib, ptgs2a, anxa5b, adipoqa, wrn, gstm.1, chst14, tgfb1a, tnfb, wnt1, pecam1a, serpinf2a,
mhc1zja, cp, f2, crp4, zgc:103601, mmp30, lrp5, hnrnpl, plod1b, cxcr3.1, jak2b, tap2c, mhc2dcb, fas, clu, hgfb, cd86, flt4, csf1a, jak2a, irak1, fkbp14, dse, mhc1zba, tgfbr1b,
prdm5, ccl20l, ptgs2b, ccl20b, suco, phldb1a, creb3l1, il1b, myh9a, cxcr3.3

Identifier: DOID:854
Synonyms: collagen diseases; collagen disorder
Parent terms: is a connective tissue disease
Child terms with annotated genes: Kniest dysplasia (2); Alport syndrome (12); osteogenesis imperfecta (38); Ehlers-Danlos syndrome (34); mixed connective tissue disease (14); scleroderma (140); epidermolysis bullosa dystrophica (3); polymyalgia rheumatica (22); Keloid (1)
